VPS37B (Homo sapiens): relations recorded in MSigDB transcription factor motif sets

VPS37B has its expression controlled by ARNT; ATF2; ATF3; ATF4; CREB1; E4F1; JUN; MAX; MYC; PAX2; PAX3; PTF1A.